# dorsal hypothalamic zone

Organism: Danio rerio
Source: FishEnrichr library Anatomy GeneRIF Predicted zscore
Set type: genes predicted for the term from their co-expression with genes already linked to it

Genes (42):
arxa, ascl1a, ascl1b, bhlhe22, boc, cdh2, cdon, col4a6, crabp2a, cyp26c1, dbx1b, dla, dld, epha4a, fabp7a, fgfr2, gli2a, gli2b, gsk3ba, gsx1, her12, her4.2, hoxd4a, mdka, meis1b,
neurog1, notch3, nr2e1, nr2f1a, nrarpa, ntn1b, otpb, otx2b, pax6a, pitx3, pou3f2b, prdm12b, ptch2, six3b, tbx2a, vsx2, zbtb16a
